# late endosome to Golgi transport

Organism: Drosophila melanogaster
Source: Gene Ontology annotations
Aspect: biological process
Evidence codes: IBA biological aspect of ancestor

The directed movement of substances from late endosomes to the Golgi.

Genes annotated directly (1):
- Snx3 (Sorting nexin 3): involved in, IBA

Identifier: GO:0034499
Synonyms: prevacuolar endosome to Golgi transport; PVE to Golgi transport
Parent terms: is a retrograde transport, endosome to Golgi; is a Golgi vesicle transport
